GO term: L-glutamate catabolic process
Species: Xenopus tropicalis
Database: Gene Ontology annotations
Description: The chemical reactions and pathways resulting in the breakdown of L-glutamate.
Identifier: GO:0006538
Synonyms: glutamate breakdown; glutamate catabolism; glutamate degradation; glutamic acid catabolic process; glutamic acid catabolism
Parent terms: is a glutamate metabolic process; is a amino acid catabolic process; is a dicarboxylic acid catabolic process; is a proteinogenic amino acid catabolic process
Aspect: biological process
Evidence codes: IBA biological aspect of ancestor

Genes annotated directly (1):
- glud1 (glutamate dehydrogenase 1): involved in, IBA
